# glucocorticoid deficiency 1

Organism: Homo sapiens
Source: Rat Genome Database disease ontology annotations
Evidence codes: EXP inferred from experiment; IAGP association of genotype and phenotype

A familial glucocorticoid deficiency that has material basis in homozygous or compound heterozygous mutation in the gene encoding melanocortin-2 receptor, which is also referred to as adrenocorticotropin receptor, on chromosome 18p11.

Genes annotated directly (3):
- MC2R (melanocortin 2 receptor): EXP from CTD; IAGP from ClinVar; IAGP from OMIM; 5 more
- MRAP (melanocortin 2 receptor accessory protein): IAGP from ClinVar
- NNT (nicotinamide nucleotide transhydrogenase): EXP from CTD PMID:22634753

Identifier: DOID:0080621
Synonyms: ACTH resistance; adrenal unresponsiveness to ACTH; familial glucocorticoid deficiency 1; FGD1; GCCD1
Parent terms: is a autosomal recessive disease; is a familial glucocorticoid deficiency; is a steroid inherited metabolic disorder; is a Adrenal Insufficiency
